aspartic-type peptidase activity
Homo sapiens, Harmonizome dataset GO Molecular Function Annotations

Catalysis of the hydrolysis of peptide bonds in a polypeptide chain by a mechanism in which a water molecule bound by the side chains of aspartic residues at the active center acts as a nucleophile. (Gene Ontology, GO_0070001)

Link: http://amigo.geneontology.org/amigo/term/GO:0070001
Set type: molecular function
Association: gene-molecular function associations from curated gene annotations
Measurement: association by literature curation

Genes (25):
- CTSD (cathepsin D)
- PIP (prolactin induced protein)
- NAPSA (napsin A aspartic peptidase)
- NRIP2 (nuclear receptor interacting protein 2)
- CASP3 (caspase 3)
- PGC (progastricsin)
- BACE2 (beta-secretase 2)
- REN (renin)
- NRIP3 (nuclear receptor interacting protein 3)
- PSEN1 (presenilin 1)
- PSEN2 (presenilin 2)
- ASPRV1 (aspartic peptidase retroviral like 1)
- PGA5 (pepsinogen A5)
- PGA4 (pepsinogen A4)
- DDI1 (DDI proteasomal shuttling factor 1)
- SPPL2C (signal peptide peptidase like 2C)
- SPPL3 (signal peptide peptidase like 3)
- HM13 (histocompatibility minor 13)
- DDI2 (DDI proteasomal shuttling factor 2)
- SPPL2A (signal peptide peptidase like 2A)
- ATP6AP2 (ATPase H+ transporting accessory protein 2)
- ASTL (astacin like metalloendopeptidase)
- BACE1 (beta-secretase 1)
- CTSE (cathepsin E)
- SPPL2B (signal peptide peptidase like 2B)
